Organism: Homo sapiens
Source: Human Phenotype Ontology gene annotations

Genes with this phenotype in their diseases (57):
- AP4E1 (adaptor related protein complex 4 subunit epsilon 1): hereditary spastic paraplegia 51 (OMIM:613744); Severe intellectual disability and progressive spastic paraplegia (ORPHA:280763, frequent)
- SLC1A3 (solute carrier family 1 member 3): Alternating hemiplegia of childhood (ORPHA:2131, occasional)
- YY1 (YY1 transcription factor): Gabriele-de Vries syndrome (ORPHA:506358, occasional); Gabriele de Vries syndrome (OMIM:617557, 1/7)
- CHAMP1 (chromosome alignment maintaining phosphoprotein 1): neurodevelopmental disorder with hypotonia, impaired language, and dysmorphic features (OMIM:616579, 4/5)
- GRIA3 (glutamate ionotropic receptor AMPA type subunit 3): X-linked intellectual disability due to GRIA3 mutations (ORPHA:364028, occasional)
- DMPK (DM1 protein kinase): Congenital-onset Steinert myotonic dystrophy (ORPHA:589821, very frequent)
- MAN2B1 (mannosidase alpha class 2B member 1): Alpha-mannosidosis, infantile form (ORPHA:309282, occasional)
- DYNC1H1 (dynein cytoplasmic 1 heavy chain 1): cortical dysplasia, complex, with other brain malformations 13 (OMIM:614563, 1/1)
- KCNK4 (potassium two pore domain channel subfamily K member 4): facial dysmorphism, hypertrichosis, epilepsy, intellectual/developmental delay, and gingival overgrowth syndrome (OMIM:618381, 1/3)
- XYLT2 (xylosyltransferase 2): Spondylo-ocular syndrome (ORPHA:85194, frequent)
- SET (SET nuclear proto-oncogene): intellectual developmental disorder, autosomal dominant 58 (OMIM:618106, 1/5)
- ZSCAN10 (zinc finger and SCAN domain containing 10): otofacial neurodevelopmental syndrome (OMIM:620910, 1/7)
- SLC2A1 (solute carrier family 2 member 1): Alternating hemiplegia of childhood (ORPHA:2131, occasional)
- MECP2 (methyl-CpG binding protein 2): X-linked intellectual disability-psychosis-macroorchidism syndrome (OMIM:300055, 2/2); intellectual developmental disorder, X-linked, syndromic, Lubs type (OMIM:300260, 11/11)
- TET3 (tet methylcytosine dioxygenase 3): Beck-Fahrner syndrome (OMIM:618798, 4/8)
- AP4S1 (adaptor related protein complex 4 subunit sigma 1): hereditary spastic paraplegia 52 (OMIM:614067); Severe intellectual disability and progressive spastic paraplegia (ORPHA:280763, frequent)
- MT-TL2 (mitochondrially encoded tRNA leucine 2 (CUN)): Alternating hemiplegia of childhood (ORPHA:2131, occasional)
- RHOBTB2 (Rho related BTB domain containing 2): Alternating hemiplegia of childhood (ORPHA:2131, occasional)
- HERC1 (HECT and RLD domain containing E3 ubiquitin protein ligase family member 1): Megalencephaly-severe kyphoscoliosis-overgrowth syndrome (ORPHA:457359, occasional)
- SRRM2 (serine/arginine repetitive matrix 2): intellectual developmental disorder, autosomal dominant 72 (OMIM:620439, 5/22)
- ELFN1 (extracellular leucine rich repeat and fibronectin type III domain containing 1): Dursun-Ozgul neurodevelopmental syndrome (OMIM:621344, 2/2)
- ATP1A3 (ATPase Na+/K+ transporting subunit alpha 3): Alternating hemiplegia of childhood (ORPHA:2131, occasional)
- PCGF2 (polycomb group ring finger 2): turnpenny-fry syndrome (OMIM:618371)
- POU3F3 (POU class 3 homeobox 3): snijders blok-fisher syndrome (OMIM:618604, 2/19)
- STAG2 (STAG2 cohesin complex component): Xq25 microduplication syndrome (ORPHA:521258, frequent)
- GAA (alpha glucosidase): Glycogen storage disease due to acid maltase deficiency, infantile onset (ORPHA:308552, frequent)
- KDM5C (lysine demethylase 5C): intellectual developmental disorder, X-linked, syndromic, Claes-Jensen type (OMIM:300534)
- UNC80 (unc-80 subunit of NALCN channel complex): hypotonia, infantile, with psychomotor retardation and characteristic facies 2 (OMIM:616801, 4/4)
- ASXL1 (ASXL transcriptional regulator 1): Bohring-Opitz syndrome (ORPHA:97297, frequent)
- ZBTB11 (zinc finger and BTB domain containing 11): intellectual developmental disorder, autosomal recessive 69 (OMIM:618383)
- POGZ (pogo transposable element derived with ZNF domain): intellectual disability-microcephaly-strabismus-behavioral abnormalities syndrome (OMIM:616364, 15/23); White-Sutton syndrome (ORPHA:468678, very rare)
- NGLY1 (N-glycanase 1): congenital disorder of deglycosylation 1 (OMIM:615273, 12/12); Alacrimia-choreoathetosis-liver dysfunction syndrome (ORPHA:404454, occasional)
- GPC3 (glypican 3): Simpson-Golabi-Behmel syndrome type 1 (OMIM:312870, 1/1)
- AP4M1 (adaptor related protein complex 4 subunit mu 1): Severe intellectual disability and progressive spastic paraplegia (ORPHA:280763, frequent)
- ATP1A2 (ATPase Na+/K+ transporting subunit alpha 2): Alternating hemiplegia of childhood (ORPHA:2131, occasional)
- RAB11B (RAB11B, member RAS oncogene family): neurodevelopmental disorder with ataxic gait, absent speech, and decreased cortical white matter (OMIM:617807, 1/5)
- RNU4-2 (RNA, U4 small nuclear 2): neurodevelopmental disorder with hypotonia, brain anomalies, distinctive facies, and absent language (OMIM:620851, 9/20)
- SATB2 (SATB homeobox 2): chromosome 2q32-q33 deletion syndrome (OMIM:612313, 1/1)
- SCN2A (sodium voltage-gated channel alpha subunit 2): Alternating hemiplegia of childhood (ORPHA:2131, occasional)
- ALDH3A2 (aldehyde dehydrogenase 3 family member A2): Sjögren-Larsson syndrome (ORPHA:816, very rare)
- KDM4B (lysine demethylase 4B): intellectual developmental disorder, autosomal dominant 65 (OMIM:619320, 1/3)
- CACNA1A (calcium voltage-gated channel subunit alpha1 A): Alternating hemiplegia of childhood (ORPHA:2131, occasional)
- DSE (dermatan sulfate epimerase): Ehlers-Danlos syndrome, musculocontractural type 2 (OMIM:615539)
- FBXO22 (F-box protein 22): Tayoun-Maawali syndrome (OMIM:621184, 4/10)
- AP4B1 (adaptor related protein complex 4 subunit beta 1): Severe intellectual disability and progressive spastic paraplegia (ORPHA:280763, frequent)
- VPS13B (vacuolar protein sorting 13 homolog B): Cohen syndrome (OMIM:216550)
- SLC30A9 (solute carrier family 30 member 9): psychomotor regression-oculomotor apraxia-movement disorder-nephropathy syndrome (OMIM:617595, 1/1)
- BORCS8 (BLOC-1 related complex subunit 8): neurodegeneration, infantile-onset, with optic atrophy and brain abnormalities (OMIM:620987, 1/5)
- PPP2R1A (protein phosphatase 2 scaffold subunit Aalpha): Houge-Janssens syndrome 2 (OMIM:616362); Houge-Janssens syndrome type 2 (ORPHA:457284, frequent)
- ZMIZ1 (zinc finger MIZ-type containing 1): neurodevelopmental disorder with dysmorphic facies and distal skeletal anomalies (OMIM:618659)
- PURA (purine rich element binding protein A): PURA-related severe neonatal hypotonia-seizures-encephalopathy syndrome due to a point mutation (ORPHA:438216, occasional)
- PPP2R5D (protein phosphatase 2 regulatory subunit B'delta): Houge-Janssens syndrome 1 (OMIM:616355)
- MYOT (myotilin): Distal myotilinopathy (ORPHA:98911, occasional)
- PAX7 (paired box 7): myopathy, congenital, progressive, with scoliosis (OMIM:618578, 1/5)
- AMPD2 (adenosine monophosphate deaminase 2): pontocerebellar hypoplasia type 9 (OMIM:615809)
- CAMK2G (calcium/calmodulin dependent protein kinase II gamma): intellectual developmental disorder 59 (OMIM:618522)
- STRADA (STE20 related adaptor alpha): Polyhydramnios-megalencephaly-symptomatic epilepsy syndrome (ORPHA:500533, occasional); polyhydramnios, megalencephaly, and symptomatic epilepsy (OMIM:611087)

Phenotype: Facial hypotonia
Reduced muscle tone of a muscle that is innervated by the facial nerve (the seventh cranial nerve).
Identifier: HP:0000297
Synonyms: Decreased facial muscle tone; Hypotonic facies; Low facial muscle tone; Reduced facial muscle tone
Parent terms: is a Abnormality of facial musculature; is a Hypotonia
